GO term: oxidoreductase activity
Species: Candidozyma auris
Database: Gene Ontology annotations
Description: Catalysis of an oxidation-reduction (redox) reaction, a reversible chemical reaction in which the oxidation state of an atom or atoms within a molecule is altered. One substrate acts as a hydrogen or electron donor and becomes oxidized, while the other acts as hydrogen or electron acceptor and becomes reduced.
Identifier: GO:0016491
Synonyms: redox activity
Parent terms: is a catalytic activity
Child terms with annotated genes: monooxygenase activity (37); steroid dehydrogenase activity (3); oxidoreductase activity, acting on CH-OH group of donors (65); oxidoreductase activity, acting on the CH-CH group of donors (42); oxidoreductase activity, acting on the CH-NH2 group of donors (16); oxidoreductase activity, acting on the CH-NH group of donors (14); oxidoreductase activity, acting on NAD(P)H (23); oxidoreductase activity, acting on a sulfur group of donors (29); oxidoreductase activity, acting on a heme group of donors (8); oxidoreductase activity, acting on diphenols and related substances as donors (4); oxidoreductase activity, acting on peroxide as acceptor (17); oxidoreductase activity, acting on single donors with incorporation of molecular oxygen (12); oxidoreductase activity, acting on paired donors, with incorporation or reduction of molecular oxygen (56); oxidoreductase activity, acting on superoxide radicals as acceptor (4); oxidoreductase activity, acting on metal ions (3); oxidoreductase activity, acting on CH or CH2 groups (5); oxidoreductase activity, acting on iron-sulfur proteins as donors (1); oxidoreductase activity, acting on the aldehyde or oxo group of donors (36); dioxygenase activity (20)
Aspect: molecular function
Evidence codes: IEA electronic annotation

Genes annotated directly: enables, IEA (313):
B9J08_000008, B9J08_000055, B9J08_000075, B9J08_000127, B9J08_000168, B9J08_000253, B9J08_000326, B9J08_000370, B9J08_000418, B9J08_000487, B9J08_000491, B9J08_000507, B9J08_000517, B9J08_000568, B9J08_000613, B9J08_000640, B9J08_000645, B9J08_000694, B9J08_000701, B9J08_000716, B9J08_000740, B9J08_000764, B9J08_000782, B9J08_000812, B9J08_000813,
B9J08_000844, B9J08_000850, B9J08_000874, B9J08_000976, B9J08_000989, B9J08_001067, B9J08_001090, B9J08_001106, B9J08_001113, B9J08_001151, B9J08_001171, B9J08_001224, B9J08_001239, B9J08_001279, B9J08_001325, B9J08_001450, B9J08_001533, B9J08_001535, B9J08_001550, B9J08_001558, B9J08_001570, B9J08_001571, B9J08_001646, B9J08_001759, B9J08_001799,
B9J08_001809, B9J08_001828, B9J08_001968, B9J08_001987, B9J08_001996, B9J08_002089, B9J08_002143, B9J08_002157, B9J08_002245, B9J08_002342, B9J08_002350, B9J08_002361, B9J08_002408, B9J08_002413, B9J08_002427, B9J08_002479, B9J08_002499, B9J08_002501, B9J08_002536, B9J08_002627, B9J08_002657, B9J08_002689, B9J08_002691, B9J08_002737, B9J08_002759,
B9J08_002769, B9J08_002830, B9J08_002838, B9J08_002847, B9J08_002997, B9J08_003088, B9J08_003167, B9J08_003215, B9J08_003267, B9J08_003268, B9J08_003329, B9J08_003437, B9J08_003440, B9J08_003449, B9J08_003455, B9J08_003463, B9J08_003466, B9J08_003542, B9J08_003552, B9J08_003563, B9J08_003614, B9J08_003681, B9J08_003684, B9J08_003763, B9J08_003819,
B9J08_003867, B9J08_004003, B9J08_004149, B9J08_004263, B9J08_004317, B9J08_004331, B9J08_004341, B9J08_004345, B9J08_004467, B9J08_004468, B9J08_004496, B9J08_004497, B9J08_004501, B9J08_004507, B9J08_004518, B9J08_004525, B9J08_004559, B9J08_004583, B9J08_004590, B9J08_004600, B9J08_004659, B9J08_004666, B9J08_004764, B9J08_004804, B9J08_004838,
B9J08_004839, B9J08_004840, B9J08_004886, B9J08_004941, B9J08_004965, B9J08_005027, B9J08_005043, B9J08_005054, B9J08_005061, B9J08_005064, B9J08_005230, B9J08_005278, B9J08_005329, B9J08_005580, CJI97_000015, CJI97_000034, CJI97_000061, CJI97_000170, CJI97_000254, CJI97_000262, CJI97_000350, CJI97_000367, CJI97_000370, CJI97_000418, CJI97_000491,
CJI97_000508, CJI97_000519, CJI97_000569, CJI97_000571, CJI97_000615, CJI97_000642, CJI97_000647, CJI97_000695, CJI97_000702, CJI97_000717, CJI97_000741, CJI97_000765, CJI97_000783, CJI97_000813, CJI97_000814, CJI97_000862, CJI97_000868, CJI97_000872, CJI97_000995, CJI97_001008, CJI97_001154, CJI97_001225, CJI97_001279, CJI97_001309, CJI97_001325,
CJI97_001327, CJI97_001367, CJI97_001382, CJI97_001435, CJI97_001455, CJI97_001493, CJI97_001500, CJI97_001516, CJI97_001539, CJI97_001624, CJI97_001638, CJI97_001653, CJI97_001664, CJI97_001677, CJI97_001739, CJI97_001740, CJI97_001752, CJI97_001760, CJI97_001774, CJI97_001776, CJI97_001788, CJI97_001797, CJI97_001885, CJI97_001894, CJI97_001906,
CJI97_001920, CJI97_001952, CJI97_001957, CJI97_001963, CJI97_001971, CJI97_001994, CJI97_002022, CJI97_002043, CJI97_002045, CJI97_002081, CJI97_002153, CJI97_002171, CJI97_002178, CJI97_002187, CJI97_002280, CJI97_002350, CJI97_002394, CJI97_002420, CJI97_002460, CJI97_002470, CJI97_002489, CJI97_002544, CJI97_002680, CJI97_002710, CJI97_002741,
CJI97_002743, CJI97_002791, CJI97_002813, CJI97_002824, CJI97_002835, CJI97_002837, CJI97_002885, CJI97_002893, CJI97_002903, CJI97_003068, CJI97_003119, CJI97_003161, CJI97_003239, CJI97_003263, CJI97_003276, CJI97_003290, CJI97_003291, CJI97_003341, CJI97_003342, CJI97_003343, CJI97_003367, CJI97_003404, CJI97_003511, CJI97_003514, CJI97_003523,
CJI97_003529, CJI97_003535, CJI97_003540, CJI97_003584, CJI97_003597, CJI97_003615, CJI97_003625, CJI97_003626, CJI97_003636, CJI97_003641, CJI97_003676, CJI97_003687, CJI97_003756, CJI97_003759, CJI97_003787, CJI97_003803, CJI97_003811, CJI97_003835, CJI97_003892, CJI97_003939, CJI97_004020, CJI97_004120, CJI97_004130, CJI97_004177, CJI97_004256,
CJI97_004326, CJI97_004379, CJI97_004394, CJI97_004404, CJI97_004408, CJI97_004531, CJI97_004532, CJI97_004566, CJI97_004615, CJI97_004648, CJI97_004688, CJI97_004742, CJI97_004771, CJI97_004786, CJI97_004793, CJI97_004852, CJI97_004869, CJI97_004893, CJI97_004927, CJI97_004934, CJI97_004945, CJI97_004951, CJI97_004955, CJI97_005025, CJI97_005048,
CJI97_005105, CJI97_005111, CJI97_005127, CJI97_005145, CJI97_005148, CJI97_005362, CJI97_005412, CJI97_005587, CJI97_005636, CJI97_005637, ERG25, GDH2, NCP1

Further genes annotated to more specific terms (223):
B9J08_005497, ERG4, B9J08_000150, B9J08_004224, CJI97_004567, B9J08_000787, CJI97_002606, B9J08_003612, CJI97_001846, CJI97_005178, CJI97_004902, B9J08_001227, B9J08_004396, CJI97_005386, B9J08_001515, CJI97_004336, CJI97_005716, B9J08_004215, CJI97_002475, CJI97_001033, B9J08_004885, CJI97_001428, CJI97_002073, CJI97_003816, B9J08_004753,
B9J08_002692, B9J08_002063, B9J08_005183, ERG5, B9J08_002920, CJI97_004289, B9J08_004837, CJI97_001520, CJI97_005579, B9J08_001588, CJI97_001893, CJI97_005196, CJI97_000339, CJI97_001722, CJI97_000874, CJI97_000583, CJI97_003777, CJI97_002595, B9J08_000581, CJI97_000409, CJI97_003516, B9J08_000949, CJI97_005438, CJI97_000756, B9J08_001744,
B9J08_003785, B9J08_003509, CJI97_001518, B9J08_001525, CJI97_003299, B9J08_001863, B9J08_001364, B9J08_000543, CJI97_003042, B9J08_003416, CJI97_002591, CJI97_001911, B9J08_002770, B9J08_001740, B9J08_001351, B9J08_003216, CJI97_003375, CJI97_000892, CJI97_003346, CJI97_004280, ERG11, CJI97_005185, B9J08_002688, B9J08_000980, B9J08_000320,
CJI97_003716, CJI97_001089, CJI97_000545, B9J08_005516, CJI97_002740, B9J08_004478, CJI97_000419, CJI97_005255, B9J08_000755, CJI97_002765, CJI97_000155, CJI97_004973, B9J08_003646, CJI97_000326, CJI97_001458, CJI97_001232, B9J08_002972, B9J08_005302, CJI97_000080, CJI97_003685, CJI97_005267, CJI97_002076, B9J08_000419, CJI97_001239, B9J08_004656,
CJI97_000145, CJI97_004459, B9J08_003442, CJI97_004796, CJI97_003721, CJI97_004215, B9J08_003122, CJI97_001908, CJI97_001379, CJI97_005391, CJI97_004225, CJI97_003043, B9J08_002026, CJI97_000344, CJI97_002072, CJI97_005207, B9J08_002742, B9J08_005112, CJI97_005598, CJI97_003076, CJI97_002401, B9J08_003628, CJI97_003194, CJI97_002820, CJI97_004538,
CJI97_001079, B9J08_001296, CJI97_001650, CJI97_002402, B9J08_003702, CJI97_003198, CJI97_002994, CJI97_002825, CJI97_003857, CJI97_004689, CJI97_000322, B9J08_002001, B9J08_003306, CJI97_003701, CJI97_004424, CJI97_002796, CJI97_003414, CJI97_003252, CJI97_004876, B9J08_003047, B9J08_005171, B9J08_003709, B9J08_000229, B9J08_001934, B9J08_004550,
CJI97_003682, B9J08_002668, CJI97_000999, CJI97_001841, B9J08_005308, CJI97_001977, CJI97_001905, CJI97_000149, CJI97_001445, B9J08_002349, B9J08_004601, CJI97_002721, CJI97_003537, CJI97_001301, B9J08_002677, B9J08_001365, B9J08_005432, B9J08_003261, CJI97_001156, CJI97_004699, CJI97_002321, CJI97_002202, CJI97_004806, CJI97_004851, B9J08_002303,
AOX2, CJI97_005392, B9J08_001741, CJI97_000230, HMG1, B9J08_002363, CJI97_005515, B9J08_000920, CJI97_002853, B9J08_001086, B9J08_005548, CJI97_002730, CJI97_000938, CJI97_004081, B9J08_001372, CJI97_000148, CJI97_002234, B9J08_001660, CJI97_001216, B9J08_003300, B9J08_002774, CJI97_003491, CJI97_001240, B9J08_003026, B9J08_001281,
B9J08_002366, B9J08_002433, B9J08_003180, CJI97_002744, CJI97_003193, CJI97_000487, B9J08_002450, CJI97_000788, CJI97_004253, CJI97_003381, B9J08_002971, CJI97_002217, B9J08_001814, CJI97_002524, CJI97_002612, ERG3, B9J08_003121, B9J08_001791, CJI97_002829, CJI97_002692, B9J08_002798, CJI97_000320, CJI97_000530
